Organism: Danio rerio
Source: Alliance of Genome Resources disease annotations
Evidence codes: IEA electronic annotation

Associated genes (3):
- trpm4a (transient receptor potential cation channel, subfamily M, member 4a): implicated via orthology, IEA based on TRPM4 (Hsa)
- trpm4b.1 (transient receptor potential cation channel, subfamily M, member 4b, tandem duplicate 1): implicated via orthology, IEA based on TRPM4 (Hsa)
- trpm4b.2 (transient receptor potential cation channel, subfamily M, member 4b, transient receptor potential cation channel, subfamily M, member 4b, tandem duplicate 2): implicated via orthology, IEA based on TRPM4 (Hsa)

Disease: erythrokeratodermia variabilis et progressiva 6
An erythrokeratodermia variabilis that is characterized by erythematous hyperkeratotic plaques that develop within the first year of life, beginning on distal extremities and progressing to involve the face, wrists, and ankles, with sparing of volar surfaces and that has material basis in heterozygous mutation in the TRPM4 gene on chromosome 19q13.
Identifier: DOID:0080766
Synonyms: EKVP6
Parent terms: is a erythrokeratodermia variabilis; is a autosomal dominant disease
